EPHA7
Homo sapiens, Harmonizome dataset Kinase Library Tyrosine Kinome Atlas

EPH receptor A7. This gene belongs to the ephrin receptor subfamily of the protein-tyrosine kinase family. EPH and EPH-related receptors have been implicated in mediating developmental events, particularly in the nervous system. Receptors in the EPH subfamily typically have a single kinase domain and an extracellular region containing a Cys-rich domain and 2 fibronectin type III repeats. The ephrin receptors are divided into 2 groups based on the similarity of their extracellular domain sequences and their affinities for binding ephrin-A and ephrin-B ligands. Increased expression of this gene is associated with multiple forms of carcinoma. Alternative splicing results in multiple transcript variants. [provided by RefSeq, Dec 2013] (NCBI Entrez Gene Database, 2045)

Set type: kinase
Association: substrate-kinase associations from high-thorughput and low-thoroughput phosphoproteomics data
Measurement: protein expression by mass spectrometry

Genes (100):
PTPRB, LSM14B, TWF1, RABL6, THEMIS2, MCEMP1, VPS28, RABGAP1L, CENPE, ARRDC3, ZNF598, ALOX5, PRRG1, KLC3, COPB2, MAGED2, LY6G6F, IKZF3, FHIT, IFITM2, ARHGEF40, PRRC2B, CAPN2, SLC39A3, AFG2B,
SHTN1, CEACAM3, PSMC3, RPS10, RPS10-NUDT3, FHOD1, CNOT9, DAPP1, GTF2E1, PPBP, CD244, CMPK1, SH2D1B, IPO8, HBS1L, SLC12A5, N4BP3, TWF2, ARHGEF16, UMPS, SYNCRIP, CFAP97, GAPT, PTPRA, PTPRH,
SIPA1L1, CALML5, GREB1, DYNC1LI1, PSME3IP1, YEATS2, SRCIN1, LRBA, NAP1L1, STING1, DPF2, EIF1, EIF1B, KRT9, MS4A2, FGD6, KCNN1, SCAF8, ARAP3, EPB41L5, TRIP11, DPH6, LAX1, RGS19, GUCY1B1,
FYB2, PTPRE, ZCCHC3, ACOX1, FKBP6, CD300LB, PSMB4, LST1, ARHGEF15, DYNC1LI2, ENO2, FBXO9, PHLDB3, RPS6KB2, PLXDC2, NECTIN3, VSIG4, UQCR10, UBE2E1, UBE2E3, UBE2E2, RIC1, ELP3, CKAP4, MUC16
